Organism: Mus musculus
Source: Alliance of Genome Resources disease annotations
Evidence codes: IEA electronic annotation

Associated genes (1):
- Clcn1 (chloride channel, voltage-sensitive 1): implicated via orthology, IEA based on CLCN1 (Hsa)

Disease: Thomsen disease
A myotonia congenita that is characterized by muscle stiffness and an inability of the muscle to relax after voluntary contraction and that has material basis in heterozygous mutation in the gene encoding skeletal muscle chloride channel-1 (CLCN1) on chromosome 7q34.
Identifier: DOID:0081336
Synonyms: congenital myotonia, autosomal dominant form; generalized myotonia of Thomsen; Myotonia Congenita, Autosomal Dominant; THD; Thomsen's Disease; Thomsen Generalized Myotonia
Parent terms: is a autosomal dominant disease; is a myotonia congenita
